# morphogenesis of a branching structure (GO:0001763)

Organism: Mus musculus
Source: miEAA, GO Annotations indirect mature

microRNAs (16):
- mmu-miR-466p-3p
- mmu-miR-130b-3p
- mmu-miR-369-3p
- mmu-miR-150-5p
- mmu-miR-344d-3p
- mmu-miR-345-3p
- mmu-miR-466b-3p
- mmu-miR-218-5p
- mmu-miR-344e-3p
- mmu-miR-181b-5p
- mmu-let-7b-5p
- mmu-miR-466c-3p
- mmu-miR-374b-5p
- mmu-miR-30e-5p
- mmu-miR-29b-2-5p
- mmu-miR-410-3p
